Organism: Homo sapiens
Source: Enrichr library lncHUB lncRNA Co-Expression
Set type: genes whose expression correlates most with the named gene across public RNA-seq samples
Resource: https://amp.pharm.mssm.edu/lnchub/

Genes (100):
ALKBH2 ANAPC11 ATP5MC1 ATP5MJ ATP5MK AURKAIP1 BOLA1 BOLA2B BOLA3 C19orf73 C1orf35 CCDC142 CCDC51 CENPX CHCHD1 CHCHD5 COA4 COA6 COMMD4 DDT DDTL DPM3 EMC6 ENDOG ETFB
ETV2 EXOSC4 FAM174C HAX1 HDDC3 HINT2 HYPK JMJD4 LAMTOR2 LAMTOR4 LSMEM2 MICOS13 MRPL12 MRPL23 MRPL24 MRPL27 MRPL36 MRPL38 MRPL41 MRPL52 MRPL53 MRPL55 MRPL58 MRPS15 MRPS21
MRPS24 MRPS26 MRPS34 MTX1 MYL5 MZT2B NAXE NDUFA1 NDUFA11 NDUFA2 NDUFA7 NDUFAF8 NDUFB1 NDUFB7 NDUFS6 NTHL1 OXLD1 PAM16 PCGF1 PET100 PEX39 PFDN6 PMF1 POP5 POP7
PPP1R35 PSMD4 REX1BD ROMO1 RPP21 RPP25L SAC3D1 SDHAF1 SMIM26 SSNA1 SURF2 TIMM10 TIMM13 TMEM161A TZMP1 UFSP1 UQCC3 UQCR10 UQCR11 UQCRQ URGCP-MRPS24 USE1 ZNF593 ZNHIT1 ZNHIT2

Gene list: COA6-AS1
